Organism: Caenorhabditis elegans
Source: Alliance of Genome Resources disease annotations
Evidence codes: IEA electronic annotation

Associated genes (2):
- pmp-2 (Peroxisomal Membrane Protein related): implicated via orthology, IEA based on ABCD3 (Hsa), Abcd3 (Mmu)
- pmp-1 (ABC transporter domain-containing protein): implicated via orthology, IEA based on ABCD3 (Hsa), Abcd3 (Mmu)

Disease: congenital bile acid synthesis defect 5
A congenital bile acid synthesis defect characterized by hepatomegaly, liver fibrosis and failure, splenomegaly, and elevated plasma levels of bile acid intermediates that has material basis in homozygous mutation in the ABCD3 gene on chromosome 1p21.
Identifier: DOID:0111066
Synonyms: ABCD3-RELATED CONDITION; CBAS5
Parent terms: is a congenital bile acid synthesis defect
